# increased circulating leptin level

Organism: Mus musculus (genes given as human orthologs)
Source: Harmonizome dataset MPO Gene-Phenotype Associations
Set type: phenotype
Association: gene-phenotype associations from phenotyping studies of knockout mice
Measurement: association by various assays depending on phenotype

greater than the normal blood concentration of the peptide hormone secreted by white adipocytes and believed to regulate food intake and energy balance (Mammalian Phenotype Ontology, MP_0005669)

Genes (89):
- LEPR (leptin receptor)
- DDI2 (DDI proteasomal shuttling factor 2)
- NPY5R (neuropeptide Y receptor Y5)
- HTR2C (5-hydroxytryptamine receptor 2C)
- BBS4 (Bardet-Biedl syndrome 4)
- PNPLA2 (patatin like domain 2, triacylglycerol lipase)
- GHR (growth hormone receptor)
- MKKS (MKKS centrosomal shuttling protein)
- ASIP (agouti signaling protein)
- RAI1 (retinoic acid induced 1)
- NOS3 (nitric oxide synthase 3)
- NCOA3 (nuclear receptor coactivator 3)
- CD36 (CD36 molecule (CD36 blood group))
- SIM1 (SIM bHLH transcription factor 1)
- PRLH (prolactin releasing hormone)
- ESR1 (estrogen receptor 1)
- HDC (histidine decarboxylase)
- MC4R (melanocortin 4 receptor)
- PCSK1 (proprotein convertase subtilisin/kexin type 1)
- FABP2 (fatty acid binding protein 2)
- IL1R1 (interleukin 1 receptor type 1)
- FTO (FTO alpha-ketoglutarate dependent dioxygenase)
- PRLHR (prolactin releasing hormone receptor)
- PIK3CA (phosphatidylinositol-4,5-bisphosphate 3-kinase catalytic subunit alpha)
- CYP19A1 (cytochrome P450 family 19 subfamily A member 1)
- PROX1 (prospero homeobox 1)
- PIK3CB (phosphatidylinositol-4,5-bisphosphate 3-kinase catalytic subunit beta)
- NEIL1 (nei like DNA glycosylase 1)
- NPY1R (neuropeptide Y receptor Y1)
- IRS2 (insulin receptor substrate 2)
- BRD2 (bromodomain containing 2)
- HRH1 (histamine receptor H1)
- POMC (proopiomelanocortin)
- SELENOM (selenoprotein M)
- SAT1 (spermidine/spermine N1-acetyltransferase 1)
- MRAP2 (melanocortin 2 receptor accessory protein 2)
- PTGS2 (prostaglandin-endoperoxide synthase 2)
- CCDC80 (coiled-coil domain containing 80)
- UBB (ubiquitin B)
- STEAP4 (STEAP4 metalloreductase)
- BBS1 (Bardet-Biedl syndrome 1)
- OMA1 (OMA1 zinc metallopeptidase)
- SERPINA12 (serpin family A member 12)
- ZEB1 (zinc finger E-box binding homeobox 1)
- ADRA1B (adrenoceptor alpha 1B)
- THRA (thyroid hormone receptor alpha)
- PPP1R3C (protein phosphatase 1 regulatory subunit 3C)
- PLSCR3 (phospholipid scramblase 3)
- OSMR (oncostatin M receptor)
- CREBBP (CREB binding lysine acetyltransferase)
- GUCY2C (guanylate cyclase 2C)
- PLIN1 (perilipin 1)
- GNAS (GNAS complex locus)
- NMU (neuromedin U)
- MC3R (melanocortin 3 receptor)
- LEP (leptin)
- PYY (peptide YY)
- CPE (carboxypeptidase E)
- NPBWR1 (neuropeptides B and W receptor 1)
- CTF1 (cardiotrophin 1)
- FGF21 (fibroblast growth factor 21)
- ALOX5 (arachidonate 5-lipoxygenase)
- FFAR4 (free fatty acid receptor 4)
- CCL13 (C-C motif chemokine ligand 13)
- ADIPOR1 (adiponectin receptor 1)
- LIF (LIF interleukin 6 family cytokine)
- ANGPTL6 (angiopoietin like 6)
- NCOA1 (nuclear receptor coactivator 1)
- ANKRD26 (ankyrin repeat domain 26)
- BRS3 (bombesin receptor subtype 3)
- CDKAL1 (CDKAL1 threonylcarbamoyladenosine tRNA methylthiotransferase)
- GPR26 (G protein-coupled receptor 26)
- WDTC1 (WD and tetratricopeptide repeats 1)
- BBS12 (Bardet-Biedl syndrome 12)
- PREP (prolyl endopeptidase)
- HRH3 (histamine receptor H3)
- APOC3 (apolipoprotein C3)
- KDM3A (lysine demethylase 3A)
- SSTR5 (somatostatin receptor 5)
- CEACAM1 (CEA cell adhesion molecule 1)
- PRKCI (protein kinase C iota)
- ALMS1 (ALMS1 centrosome and basal body associated protein)
- DRD3 (dopamine receptor D3)
- PPARG (peroxisome proliferator activated receptor gamma)
- CRH (corticotropin releasing hormone)
- CSF2 (colony stimulating factor 2)
- SQSTM1 (sequestosome 1)
- CLOCK (clock circadian regulator)
- NTRK2 (neurotrophic receptor tyrosine kinase 2)

Link: http://www.informatics.jax.org/searches/Phat.cgi?id=MP:0005669
